Organism: Danio rerio
Source: Alliance of Genome Resources disease annotations
Evidence codes: IEA electronic annotation

Associated genes (1):
- gjb8 (gap junction protein beta 8): implicated via orthology, IEA based on GJB2 (Hsa)

Disease: autosomal dominant nonsyndromic deafness 3A
An autosomal dominant nonsyndromic deafness that is characterized by prelingual, high frequency hearing loss and has material basis in mutation in the GJB2 gene on chromosome 13q12.
Identifier: DOID:0110564
Synonyms: autosomal dominant deafness 3A; AUTOSOMAL DOMINANT NONSYNDROMIC HEARING LOSS 3A; DFNA3A
Parent terms: is a autosomal dominant nonsyndromic deafness
